microRNA set: GUCACAG
Species: Homo sapiens
Database: miEAA, miRBase Seed family mature

microRNAs (1):
- hsa-miR-12122
